Organism: Danio rerio
Source: ZFIN single-gene phenotypes, by affected structure or process
Aspect: zebrafish anatomy

Genes whose perturbation gives this phenotype (3):
- fgf3 (fibroblast growth factor 3): (poorly differentiated) fgf3<t26212/t26212> ZDB-PUB-140220-17
- tdgf1 (teratocarcinoma-derived growth factor 1): (morphology) tdgf1<tz257/tz257> ZDB-PUB-070122-31
- fgf10a (fibroblast growth factor 10a): (poorly differentiated) AB + MO3-fgf10a ZDB-PUB-140220-17

Phenotype: facial placode
Epibranchial placode that gives rise to the facial ganglia.
Identifier: ZFA:0001295
Synonyms: geniculate placode
Parent terms: is a epibranchial placode
